GO term: negative regulation of VCP-NPL4-UFD1 AAA ATPase complex assembly
Species: Macaca mulatta
Database: Gene Ontology annotations
Description: Any process that stops, prevents or reduces the frequency, rate or extent of VCP-NPL4-UFD1 AAA ATPase complex assembly.
Identifier: GO:1904240
Synonyms: down regulation of p97-Ufd1-Npl4 complex assembly; down regulation of p97-Ufd1-Npl4 complex formation; down regulation of VCP-NPL4-UFD1 AAA ATPase complex assembly; down regulation of VCP-NPL4-UFD1 AAA ATPase complex formation; down-regulation of p97-Ufd1-Npl4 complex assembly; down-regulation of p97-Ufd1-Npl4 complex formation
Parent terms: is a negative regulation of protein-containing complex assembly; is a regulation of VCP-NPL4-UFD1 AAA ATPase complex assembly
Regulates: negatively regulates VCP-NPL4-UFD1 AAA ATPase complex assembly
Aspect: biological process
Evidence codes: IBA biological aspect of ancestor

Genes annotated directly (1):
- SVIP (small VCP interacting protein): involved in, IBA
